abnormal folding of telencephalic vesicles
Mus musculus, Mouse Genome Informatics, Mammalian Phenotype annotations of single-gene genotypes

malformation of the stereotypic invaginations forming the paired diverticula of the telencephalon

Identifier: MP:0000935
Parent terms: is a abnormal telencephalon development

Genes whose perturbation gives this phenotype (4):
- Tgif1 (TGFB-induced factor homeobox 1): Tgif1<tm1Ychn>/Tgif1<+> PMID:17082251
- Apaf1 (apoptotic peptidase activating factor 1): Apaf1<Gt(IRESBetageo)XIX18Pgr>/Apaf1<Gt(IRESBetageo)XIX18Pgr> PMID:9753320
- Zic5 (zinc finger protein of the cerebellum 5): Zic5<tm1Sia>/Zic5<tm1Sia> PMID:15736266
- Gli3 (GLI-Kruppel family member GLI3): Gli3<Xt>/Gli3<Xt> PMID:7976186
